Organism: Saccharomyces cerevisiae S288C
Source: Saccharomyces Genome Database phenotype annotations

Genes whose perturbation gives this phenotype (1):
- FLO1 (flocculin FLO1): null, classical genetics PMID:19013280

Phenotype: toxin resistance: absent (amphotericin B)
Parent terms: is a toxin resistance: absent
